Organism: Schizosaccharomyces pombe
Source: Gene Ontology annotations
Aspect: biological process
Evidence codes: IBA biological aspect of ancestor

Genes annotated directly (1):
- mis4 (adherin Mis4): involved in, IBA

GO term: establishment of protein localization to chromatin
The directed movement of a protein to a part of a chromosome that is organized into chromatin.
Identifier: GO:0071169
Synonyms: establishment of protein localisation to chromatin
Parent terms: is a establishment of protein localization to chromosome
